SLC25A48 (Homo sapiens): relations recorded in curated interaction databases

SLC25A48 interacts with ANKRD40 (IntAct/BioGRID) [PMID 28514442, 33961781]; ATN1 (IntAct/BioGRID) [PMID 32296183]; ATXN2 (BioGRID) [PMID 33961781]; CCDC57 (IntAct/BioGRID) [PMID 32296183]; CCT7 (BioGRID) [PMID 33961781]; CLPB (BioGRID) [PMID 33961781]; CYSRT1 (IntAct/BioGRID) [PMID 32296183]; EEF2 (IntAct/BioGRID) [PMID 28514442]; EFEMP2 (IntAct/BioGRID) [PMID 32296183]; EIPR1 (BioGRID) [PMID 33961781]; GET4 (BioGRID) [PMID 33961781]; GUCD1 (IntAct/BioGRID) [PMID 32296183]; HELZ (BioGRID) [PMID 33961781]; HPS3 (BioGRID) [PMID 33961781]; KRTAP10-3 (BioGRID) [PMID 25416956]; KRTAP10-7 (IntAct/BioGRID) [PMID 25416956]; MGAT5B (BioGRID) [PMID 32296183]; MID2 (IntAct/BioGRID) [PMID 25416956, 32296183]; MTUS2 (IntAct/BioGRID) [PMID 32296183]; PDCL (BioGRID) [PMID 33961781]; PDCL3 (BioGRID) [PMID 33961781]; PNMA1 (IntAct/BioGRID) [PMID 25416956]; POLD2 (BioGRID) [PMID 33961781]; RBPMS (IntAct/BioGRID) [PMID 32296183]; RECQL4 (BioGRID) [PMID 29229926].
SLC25A48 interacts with RNF11 (IntAct/BioGRID) [PMID 28514442, 33961781]; TCP1 (BioGRID) [PMID 33961781]; TNS2 (IntAct) [PMID 32296183]; TPM2 (IntAct/BioGRID) [PMID 28514442, 33961781]; TRAF1 (IntAct/BioGRID) [PMID 25416956]; TRAF7 (BioGRID) [PMID 33961781]; TUBA1A (BioGRID) [PMID 33961781]; TXNDC9 (BioGRID) [PMID 33961781]; UBASH3B (IntAct/BioGRID) [PMID 25416956].